Golgi vesicle transport
Candida tropicalis MYA-3404, Gene Ontology annotations

The directed movement of substances into, out of or within the Golgi apparatus, mediated by vesicles.

Identifier: GO:0048193
Parent terms: is a vesicle-mediated transport
Child terms with annotated genes: endoplasmic reticulum to Golgi vesicle-mediated transport (15); retrograde vesicle-mediated transport, Golgi to endoplasmic reticulum (3); intra-Golgi vesicle-mediated transport (2); post-Golgi vesicle-mediated transport (5); vesicle fusion with Golgi apparatus (1)
Aspect: biological process
Evidence codes: IEA electronic annotation

Genes annotated directly (3):
- USO1 (Uso1p): acts upstream of or within, IEA
- SEC18 (AAA family ATPase): acts upstream of or within, IEA
- CTRG_05453 (uncharacterized protein): acts upstream of or within, IEA

Further genes annotated to more specific terms (23):
- CTRG_05230 (coatomer subunit epsilon)
- TRS20 (TRAPP subunit)
- CTRG_01189 (uncharacterized protein)
- CTRG_01287 (uncharacterized protein)
- SEC4 (Rab family GTPase)
- CTRG_04619 (TRAPP subunit)
- CTRG_01523 (Golgi transport complex subunit)
- YPT1 (Rab family GTPase)
- CTRG_02551 (TRAPP subunit)
- SEC24 (COPII subunit)
- SAR1 (Arf family GTPase)
- SEC23 (GTPase-activating protein)
- CTRG_05081 (uncharacterized protein)
- APS3 (Aps3p)
- CTRG_05064 (uncharacterized protein)
- CTRG_02389 (uncharacterized protein)
- SEC14 (phosphatidylinositol/phosphatidylcholine transfer protein)
- SEC20 (Sec20p)
- PIKA (1-phosphatidylinositol 4-kinase)
- CTRG_05082 (uncharacterized protein)
- CTRG_03808 (uncharacterized protein)
- CTRG_05815 (TRAPP subunit)
- TIP20 (Tip20p)
